# FOXD4L5 (forkhead box D4 like 5)

Organism: Homo sapiens
Source: ChEA3, ARCHS4 co-expression library
Content: the 300 genes whose expression follows the factor's most closely across public RNA-seq samples

Co-expressed genes (300):
IGHV1OR21-1 FOXD4L1 FAM197Y4 FOXD4L4 FAM197Y3 CMSS1 ROCK1P1 CCDC125 REXO1L1P FBXO15 PCSK5 GADL1 B4GALNT2 ADAM32 FAM197Y9 ZNF670-ZNF695 FRK TMEM182 WTIP CCDC169 CCDC122 TEX36 HTN1 CFAP69 TMEM212
FAM228B KIAA1328 ASB4 RPAP2 INTU WDPCP FSIP2 MIPOL1 SULT1B1 TPH2 AKR1B15 SHISA9 MYORG ADAMTSL3 ASB3 CLN5 TRAPPC3L ASTN2 RASEF SRD5A1 TIGD1 TMC3 CAPS2 KCNV1 NXNL2
TTC7B ATXN3 IGFL4 ATP9B ACOT11 DPY19L2P2 CYSLTR1 SZT2 INO80C TEX9 FGF13 BLOC1S6 SPTLC3 ZNF471 ERVW-1 MYLK3 EFCAB12 POTEC EPPIN STK33 CYP46A1 ZSCAN30 RAP1GDS1 PCDHA4 TCAF2
CFAP54 MED9 NEDD4 FCRL5 APOL4 CYB5R4 TTC34 ODF2L SMN1 CYB5R5 OLA1P3 HNRNPA1P54 ATP10B MORC4 KYNU ZNF37A CDC27P1 LDHAL6CP TMEM45A ABCA9 ANKEF1 SHC4 GSTO2 KCNB1 ZNF37BP
MCF2L2 CLUHP3 GH1 PARP15 CCDC144A HLA-DQA1 KCNE4 PEAK1 SCART1 FAM197Y8 DYNAP SFT2D2 SPATA6L PUS7L HELB HTRA4 ZNF519 EPB41L4A ANKRD20A3P TOGARAM2 SLC14A2 DDHD1 XRCC2 GALR1 ANKLE1
CECR7 ZNF445 ALPK1 ORC4 UNC80 OR11A1 DELEC1 GLIPR1L2 ANKRD20A19P PGBD2 FAM197Y6 DNAJC10 CYP3A5 DNM1P51 EFCAB6 IGHV1OR15-9 XAF1 TEX35 FER TCTN1 PPIAL4G ZNF562 ANKRD36BP2 EFHC1 KIAA2012
TMC2 ZNF780A FAM111B EYS RILPL2 HTN3 CCDC30 ZNF480 TPTE2P2 ZNF644 GRAMD4P3 WHAMMP3 XKR9 SLC22A25 KLRD1 GNRHR2 GPR137C ABCC9 ANKRD20A8P UTS2B KPNA5 SLFN12L PATE4 ATP5F1AP10 MGAT4C
ZDHHC15 IQCF3 HLA-L RDH16 ALG11 STARD8 NFX1 PRDM7 EFCAB3 CNOT4P1 HERC2P4 FAM221A USP33 FAM47E NEGR1 KIR3DX1 GSG1 MTO1 CCDC90B RPS4XP5 SKINT1L CFLAR IGKV1OR2-118 GOLGA2P5 MAB21L3
ZNF965P SUCLG2P4 CTDSP1 C2CD3 SLC27A5 CCDC148 CCDC144BP ZAN ZNF280D MARK2P11 FAM197Y7 PGBD4 ASPA SNX18P3 FGF11 BEND6 MCFD2 CFAP92 KCNH5 ARHGAP28 SULT1C5P RPS6KA5 CA5A ACSF3 PGM5P2
OR10G1P TPTEP1 TMEM106B C5AR2 TBC1D32 MTCO1P1 TBC1D8B KLF8 MOSPD2 ACBD7 OR2G2 SLC9A4 BMS1P17 CES3 CDC27P3 METTL21A WHAMMP2 LCLAT1 LHFPL5 PKD1L2 PRDM5 ART4 FGGY SSR1P2 POU5F2
GSTM2 STK3 SCAND2P ANKRD18DP FAM135B OR4A45P OR10D1P ZBTB8B SLC22A20P ZNF200 NUDT9 OR5D18 FAM197Y2 LINC00680 UGGT2 OR7D2 ARL17A CCDC144NL COA5 HCAR1 FAM120C CEP43 RGSL1 SLC35E3 TPRXL
NAV3 RPS6KL1 ARHGAP22 EXOSC4 ARHGAP11B MTATP6P4 KRT8P21 PXMP4 IL1RAP ZNF26 HYKK RPL23AP82 MRPS5 CALHM5 ADAMTS16 ITPRID1 CDKL5 MTAP MROH7 GAPDHP57 CSPG4P12 AP4S1 L2HGDH NPAP1 MC2R
